Lung_Hou10_1067genes
Homo sapiens, GeneSigDB

Table S1. NSCLC tumor signature (the longest)

Tissue: Lung
Study organism: Human
Platform: affy_U133Plus2
Source paper: PMID 20421987, TableS11

Genes (770):
RAPGEF5 TMEM204 CENPE ZFP36 AKAP12 SELP IFT57 MGLL LIN7A RGS13 DNAH14 CHRDL1 EIF4EBP1 PIMREG KNL1 ACKR1 CFTR GINS1 ALOX5AP SYNE1 ANKRD29 HLA-E FGFR4 HBA1 DMAC2
PTPRM RASAL2 KIF18B AHNAK RECK AK1 PALM2AKAP2 WWC2 PPBP CPM CD52 SPRY4 GINS2 SH3BP5 NEBL FERMT2 ATP1A2 CLIC5 TMEM100 RP11-16M8.2 BUB1B PCLAF PRSS23 FCER1A ROBO2
F11 ITM2A DAPK1 HBEGF SCARA5 MSR1 CFLAR H2BC9 FEN1 REPS2 FANCI AC008074.1 ARHGEF10 PHACTR1 FLI1 LYVE1 KCNJ15 MARCO IL6ST SH3GL3 AC004945.2 S1PR1 SAMD4A ADGRD1 H2BC5
DOCK9 GREM1 TMEM47 AOC3 PRKG1 DMD TTK EDN1 FBLN5 MMP19 CEBPD CASQ2 AC090651.1 GLIPR2 PLAC9 RPS6KA2 HYAL1 OGN PCDH9 PAICS SGCG VGLL3 HSD17B6 TGFBR3 DOCK11
CDKN3 EMCN CDC6 RAD54L JDP2 SPAG5 MMP28 KNTC1 UBE2C ZNF385B IL33 NHSL1 ENTREP1 DKK2 NEGR1 SH2D3C ARHGEF6 ECRG4 DPYSL2 CFL2 GUCY1A1 PPARG TMEM243 IRX2 SGMS2
RP11-251M1.1 DSP DLGAP5 TRIP13 IL6R DUOX1 ECM2 LINC00472 SLC2A1 AOX1 FGF2 C5AR1 C16orf89 FRY COL13A1 VSIG4 MFAP4 GKN2 5S_RRNA HSPA12B RHOB HPGD ADAMTSL3 RRM2 FAM199X
MCM10 UPK3B ARHGEF26 PRC1 GPM6B COL4A2 CENPF ADAMTS8 CDH5 HEG1 KL CPB2 ECE2 CDH19 RFX2 ICAM2 FABP4 SFTPC BMP5 ARRB1 NME1-NME2 BMP2 ABCA8 ROR1 VEPH1
CDC25A ARHGAP18 PRICKLE2 DEPDC1 IL18R1 FCN1 GOLGA1 GAPDHP73 NCKAP5 TAL1 MS4A14 WIF1 DIAPH2 CXCL2 SPARCL1 FIBIN CX3CL1 LIMCH1 SORD SMURF2 SEMA6A TFPI PIP5K1B OLR1 SH3D19
CTHRC1 TLNRD1 LINC00312 MELK MAGI3 CRTAC1 CX3CR1 KLF10 GIMAP8 ADGRG6 VWF TPD52 DES NEK2 ZWINT CCNB1 CSRNP1 PNISR PGM5 GRAMD2A TCF21 MYBL2 ZBED2 SORBS2 ITGA8
RASGRF1 STIMATE AFF3 SHE CD59 GNAQ ELAPOR2 TMPO TGFBR2 CAVIN2 AQP4 RP11-701P16.5 CCNA2 FCN3 FRMD4B PRKCE EFEMP1 CLEC3B CENPA FGR BNIP2 ACVRL1 PROS1 ARHGAP44 CDCA3
RAMP2 DUOXA1 SORBS1 PEBP4 SPATA18 GPM6A FAS DRAM1 VIM GDF10 PLPP3 TLR4 PLA2G1B RMI2 LEPR COL6A6 ECT2 NACC2 NEDD4L CARD6 NIPSNAP1 AC109642.1 CYS1 ID4 RNF125
AURKA MIR22HG EIF1 TPPP F12 LRRFIP1 RBMS3 SLC11A1 FOXM1 MIR29B2 SLC26A9 CTD-2314B22.3 WFDC1 TNS1 TROAP HMMR CCBE1 NR3C2 GSAP LILRA2 IGSF10 SCEL PLSCR4 JCAD RACGAP1
MAMDC2 GPIHBP1 ASPA ATP13A4 RAD51AP1 CLDN5 TMPRSS2 BIRC5 TMEM108 CLDN18 TNNC1 LATS2 CKAP2 GHR RFTN1 ANGPT1 FOSB RP11-385N17.1 CFAP210 EEF1A1 RETN LIFR NUSAP1 ERBB4 FHL1
SOX17 NCAPG ITGA1 SNX25 NEXN MSRB3 SLC15A2 ANGPTL1 RERG GIMAP6 CENPU TXNL1 LRRK2 IL18RAP SERTM1 LONRF3 PCOLCE2 ADARB1 HHIP CYP2B6 CDKL2 ABCA6 ADAMTSL4 SLIT2 ANLN
CDCA7 SLC6A4 ANOS1 FOXF1 IFT140 SCN4B SPIDR HELLS ETS1 MKI67 GGTLC1 SLC14A1 RAPGEF4 SAP18 SCN1A HBB OIP5 RP11-664D7.4 C7 RALGAPA2 ADAMTS9 AGER PDLIM3 GRIA1 GATA6
AC026271.3 GALNT18 SLC22A4 SPATS2 CYBRD1 TNPO1 DTL SLK CLEC2B CFD PFN2 MT1M ZEB2 ADGRL4 CDT1 ODAM FMO2 ADRA1A SHROOM4 GPR4 PBK LMO2 ALDH3B1 PDZD2 ETS2
SFTPD RGCC FAM107A UCK2 CDCA5 SPTBN1 PRKCH TIMP3 OMG ZFPM2 HJURP UBE2T CEP55 TBX2 SRD5A1 SPATA6 GADD45B P3H2 BUB1 TBX3 MAD2L1 KLF9 GPT2 ACADL STXBP6
CAB39L FAR2 F8 ALDH2 PPP1R15A AURKB IRAK3 HMGB3 IL33R DOCK4 FAM162B ZFAND5 CNTN6 H3-3B ITIH5 ACADSB CCDC141 PAQR5 FHDC1 CYRIA SEMA5A AC007639.1 SLCO2A1 GAS6 SAPCD2
ADAMTS1 AC130352.1 SLC39A8 CA2 NDC80 RASSF2 KIF23 MYRF CCDC85A MCM2 GTSE1 GGT1 NUF2 KCNK3 DST GLDN CYP4B1 RMDN2 PLLP KCNT2 STIL GPI MRC1 CCL23 PKNOX2
ABCA3 GPD1L LAMA2 ABI3BP CGNL1 POLE2 MIR30C2 NTN4 NDNF KAZN SYNE3 HECW2 SMAD6 ADTRP COL6A5 PINX1 DAB2 SEMA3G TNXA LRRC36 TYMS ADIRF STX11 GUCY1A2 AGTR1
KDR EPAS1 SLC1A1 MYH10 P2RY14 CCL15 RHOJ CD47 CXCR2 CMAHP MYOCD KAT2B ROBO4 PALMD PSAT1 CXCL3 GIMAP1 NCAPD2 TPX2 FOS DISP1 LDLR QKI RNASEH2A PMP22
BTNL9 PTPRB TK1 ESAM TOX2 KLF4 TRPV2 UTRN CREB5 PPP1R14A MMRN2 EDNRB TIMELESS SAMD9L RP1-78O14.1 GPRC5A ADRB2 RAD51 PAFAH1B3 RRAS HLF TACC1 PHACTR2 TTC28 S100A10
MCEMP1 NCAPH TIE1 AK4P3 EMP2 ACOXL CLEC14A CKS1B PTTG1 EMP1 VAPA UHRF1 ZBTB16 ACSS3 PAPSS2 TBX5 NPNT CDCA2 HOXA5 TMEM139 KLF2 FHL5 OLFML1 ALKAL2 KIF20A
ADCY9 GPX3 MCM4 STOM KIF2C COX7A1 CHEK1 FILIP1 HPGDS ADRB1 ADAMTS15 TEK POLQ FAM184A LHFPL6 FBP1 CELF2 JAML EOGT ANXA3 ANO6 LMOD1 IGF2BP3 RFC4 ENG
CPED1 PTPRG VIPR1 BX004987.5 KANK2 RTKN2 CHI3L2 HIGD1B COL11A1 CAV2 CDO1 LTBP2 REEP5 KIF4A ACKR4 CALCRL RP11-561O23.6 CAMK2N1 MAL FAT3 MS4A7 RNASE4 CD93 C1orf116 MSN
KIF11 FAM13C MCL1 DUSP1 KRT4 CD302 DLC1 SH2B3 CDC45 USP53 CD36 PRELP MAOA CDCA8 CYYR1 INMT COL4A4 ARAP2 ATAD2 ADH1B FOXF2 TYRP1 KDM5B SLC46A2 CD300LG
SASH1 GAB1 KLF6 LPL EPB41L4A FBXO32 CITED2 CLIC3 CDC20 MYADM RP11-397O4.1 BTG1 RAMP3 A2M PREX2 CENPN LDB2 C14orf132 PDE5A COL4A3 TOP6BL SELENOI RAI2 CA4 TOP2A
CCN5 CCDC69 CRIM1 ADGRE5 MME PIK3R5 ZWILCH GRK5 EDNRA ACE SYNPO2 SCN7A KIF15 CD83 PODXL JAM2 FUT1 LMCD1 EXO1 HSPB8 PLEKHH2 NTRK3 C11orf96 CAT EML1
THBD RNU1-1 ARHGAP29 LRRC32 EZH2 CNR1 TMEM273 SOX7 VEGFD ARHGAP6 NOSTRIN CCDC68 NCAPG2 ALOX5 LEPROT RP11-432B6.3 SRPX SPOCK2 CCNB2 CACNA2D2 MMP12 AKAP13 C1orf21 CCDC34 PTPN21
PPAT KANK3 RRAD PLK1 KIF14 ADGRL2 COLEC12 MSI2 PLN SFTA1P DEPDC1B MS4A2 CCRL2 SPP1 LRRN4 CAPN3 C1QTNF7 PDLIM2 CAV1 AQP1 FZD4 SELENBP1 ADGRF5 SUSD2 ARGLU1
SMAD7 FAM20A CDK1 ASPM UBE2I LAMC3 CLU CAVIN1 PECAM1 RAB11FIP1 SFXN1 RP11-693N9.2 MAOB ANKRD44 MYH11 SELENOP ERG ASF1B PNPT1 MTARC2
